tRNA 2'-phosphotransferase activity
Aspergillus nidulans FGSC A4, Gene Ontology annotations

Catalysis of the reaction: 2'-phospho-[ligated tRNA] + NAD+ = mature tRNA + ADP ribose 1'',2''-phosphate + nicotinamide + H2O. This reaction is the transfer of the splice junction 2-phosphate from ligated tRNA to NAD+ to produce ADP-ribose 1'-2' cyclic phosphate.

Identifier: GO:0000215
Parent terms: is a phosphotransferase activity, alcohol group as acceptor; is a catalytic activity, acting on a tRNA
Aspect: molecular function
Evidence codes: IBA biological aspect of ancestor; IEA electronic annotation

Genes annotated directly (1):
- ANIA_10567 (tRNA 2'-phosphotransferase): enables, IBA; IEA
